abolished DNA binding
Schizosaccharomyces pombe, PomBase single-locus phenotype annotations

A molecular function phenotype in which DNA binding by a gene product does not occur, when a gene or the bound DNA sequence is mutated. The affected gene product may be encoded by the mutated gene, or by a different gene.

Identifier: FYPO:0000659
Synonyms: DNA binding abolished
Parent terms: is a abnormal DNA binding
Child terms with annotated genes: abolished DNA replication origin binding (3); abolished RNA polymerase II proximal promoter sequence-specific DNA binding (15); abolished single-stranded DNA binding (1); abolished DNA binding at STREP motif (2); abolished rDNA spacer replication fork barrier binding (1); abolished double-stranded DNA bridging (1); abolished double-stranded DNA binding (1)

Genes whose perturbation gives this phenotype (21):
- cbf11 (DNA-binding transcription factor, CBF1/Su(H)/LAG-1 family Cbf11): cbf11(D1-172) (partial_amino_acid_deletion, Overexpression, Electrophoretic mobility shift assay data) PMID:23555033; cbf11(DBM) (amino_acid_mutation, Overexpression, Electrophoretic mobility shift assay data) PMID:23555033
- cbf12 (DNA-binding transcription factor, CBF1/Su(H)/LAG-1 family Cbf12): cbf12(DBM) (amino_acid_mutation, Overexpression, Electrophoretic mobility shift assay data) PMID:23555033
- cce1 (cruciform cutting endonuclease Cce1): cce1deltaSAP+delta244-258 (partial_amino_acid_deletion, Not assayed or wild type, gel electrophoresis) PMID:12823554
- chp2 (heterochromatin (HP1) family chromodomain protein Chp2): chp2-CD (partial_amino_acid_deletion, Not assayed or wild type, Electrophoretic mobility shift assay data) PMID:37400983; chp2-CSD3A (amino_acid_mutation, Not assayed or wild type, Electrophoretic mobility shift assay data) PMID:37400983; chp2-H5A+CSD3A (amino_acid_mutation, Not assayed or wild type, Electrophoretic mobility shift assay data) PMID:37400983; 2 more
- ctp1 (CtIP family endonuclease): ctp1-K219A (amino_acid_mutation, Not assayed or wild type, gel electrophoresis) PMID:25580577; ctp1-K276A (amino_acid_mutation, Not assayed or wild type, gel electrophoresis) PMID:25580577; ctp1-1-150 (partial_amino_acid_deletion, Not assayed or wild type, gel electrophoresis) PMID:25580577; 5 more
- dcr1 (dicer): dcr1-delta-loop2 (partial_amino_acid_deletion, Not assayed or wild type, Other) PMID:21847092; dcr1-K1265A (amino_acid_mutation, Not assayed or wild type, Other) PMID:21847092; dcr1-R1322A (amino_acid_mutation, Not assayed or wild type, Other) PMID:21847092
- gaf1 (DNA-binding transcription factor, nutrient sensing, zf-GATA-type Gaf1): gaf1-C (partial_amino_acid_deletion, Not assayed or wild type, Electrophoretic mobility shift assay data) PMID:10438147
- lem2 (LEM domain nuclear inner membrane protein Heh1/Lem2): lem2-LuC (partial_amino_acid_deletion, Not assayed or wild type, Co-immunoprecipitation experiment) PMID:29292846
- mrc1 (claspin): mrc1-delta221-283 (partial_amino_acid_deletion, Not assayed or wild type, gel electrophoresis) PMID:20924116; mrc1-K235E,K236E (amino_acid_mutation, Not assayed or wild type, gel electrophoresis) PMID:15471884; mrc1-K235E,K236E (amino_acid_mutation, Not assayed or wild type, gel electrophoresis) PMID:20924116
- nuc2 (anaphase-promoting complex TPR lobe subcomplex subunit Apc3): nuc2-TH112 (partial_amino_acid_deletion, Not assayed or wild type, Other) PMID:2297790
- pat1 (serine/threonine protein kinase Ran1/Pat1): pat1-114 (amino_acid_mutation, Not assayed or wild type, gel electrophoresis) PMID:9201720
- rep2 (transcriptional activator MBF subunit Rep2): rep2delta (deletion, Electrophoretic mobility shift assay data) PMID:9303312
- res1 (MBF transcription factor complex subunit Res1): res1delta (deletion, Electrophoretic mobility shift assay data) PMID:9303312
- res2 (MBF transcription factor complex subunit Res2): res2delta (deletion, Electrophoretic mobility shift assay data) PMID:9303312
- sap1 (switch-activating protein Sap1): sap1(1-171) (partial_amino_acid_deletion, Not assayed or wild type, gel electrophoresis) PMID:8114737; sap1delta1-21,144-254 (partial_amino_acid_deletion, Not assayed or wild type, Electrophoretic mobility shift assay data) PMID:8065904; sap1delta137-254 (partial_amino_acid_deletion, Not assayed or wild type, Electrophoretic mobility shift assay data) PMID:8065904
- sfc2 (transcription factor TFIIIA): sfc2-deltaF9/S (partial_amino_acid_deletion, Not assayed or wild type, Enzyme assay data) PMID:12888341; sfc2-F9C2A (amino_acid_mutation, Not assayed or wild type, Enzyme assay data) PMID:12888341; sfc2-deltaF9 (partial_amino_acid_deletion, Not assayed or wild type, Enzyme assay data) PMID:12888341
- sfr1 (DNA recombination mediator Sfr1): sfr1-7A (amino_acid_mutation, Not assayed or wild type, Electrophoretic mobility shift assay data) PMID:32204793
- swi1 (replication fork protection complex subunit Swi1): swi1-DDT-h1 (amino_acid_mutation, Not assayed or wild type, Chromatin immunoprecipitation experiment) PMID:22952839; swi1-delta-DDT (partial_amino_acid_deletion, Not assayed or wild type, Chromatin immunoprecipitation experiment) PMID:22952839
- swi6 (heterochromatin (HP1) family chromodomain protein Swi6): swi6-CD (partial_amino_acid_deletion, Not assayed or wild type, Electrophoretic mobility shift assay data) PMID:37400983; swi6-CSD (partial_amino_acid_deletion, Not assayed or wild type, Electrophoretic mobility shift assay data) PMID:37400983
- taz1 (telomere length regulator): taz1deltaC551-663 (partial_amino_acid_deletion, Not assayed or wild type, gel electrophoresis) PMID:10606652
- wss2 (ubiquitin/metalloprotease fusion protein): wss2-E203Q (amino_acid_mutation, Not assayed or wild type, gel electrophoresis) PMID:27871365

Further genes annotated to more specific terms (22):
ste11, sty1, mis4, cdc23, rad51, loz1, cdc10, orc4, pcr1, pho7, psf1, plo1, mfm1, pap1, rst2, fep1, abp2, cgs2, atf1, mbx1, reb1, mei2
